regulation of serotonin secretion
Homo sapiens, Gene Ontology annotations

Any process that modulates the frequency, rate or extent of the regulated release of serotonin.

Identifier: GO:0014062
Parent terms: is a regulation of monoatomic ion transport; is a regulation of secretion by cell
Regulates: regulates serotonin secretion
Child terms with annotated genes: negative regulation of serotonin secretion (2); positive regulation of serotonin secretion (1)
Aspect: biological process
Evidence codes: IEA electronic annotation; ISS sequence or structural similarity

Genes annotated directly (1):
- HTR1A (5-hydroxytryptamine receptor 1A): involved in, ISS; IEA

Further genes annotated to more specific terms (3):
- HTR1B (5-hydroxytryptamine receptor 1B)
- LILRB1 (leukocyte immunoglobulin like receptor B1)
- SLC6A4 (solute carrier family 6 member 4)
